microRNA set: Scamp3
Species: Mus musculus
Database: miEAA, miRTarBase mature

microRNAs (3):
- mmu-miR-362-5p
- mmu-miR-7b-5p
- mmu-miR-26a-5p
